TG(22:1(13Z)/24:1(15Z)/20:3n6)
Homo sapiens, Harmonizome dataset HMDB Metabolites of Enzymes

Link: http://www.hmdb.ca/metabolites/HMDB51651
Set type: metabolite
Association: protein-metabolite associations by manual literature curation
Measurement: association by literature curation

Genes (34):
CPT2 LIPF DGAT2 APOA1 CES1 APOA4 LIPE LIPA APOB LIPC PNPLA4 CD36 PNLIPRP2 MOGAT1 P4HB CPT1A APOA5 MOGAT3 CPT1B CETP MTTP SLC27A1 LPL PLB1 MGLL
CEL PNLIPRP1 DGAT1 MOGAT2 LIPG APOC3 PNLIP PNPLA3 APOE
